Organism: Mus musculus
Source: Alliance of Genome Resources disease annotations
Evidence codes: IEA electronic annotation

Associated genes (44):
- Tlr2 (toll-like receptor 2): marker via orthology, IEA based on Tlr2 (Rno)
- Birc3 (baculoviral IAP repeat-containing 3): marker via orthology, IEA based on BIRC3 (Hsa)
- Ren1 (renin 1 structural): marker via orthology, IEA based on Ren (Rno)
- Tlr4 (toll-like receptor 4): marker via orthology, IEA based on Tlr4 (Rno)
- Stat1 (signal transducer and activator of transcription 1): marker via orthology, IEA based on Stat4 (Rno)
- Serpinf1 (serine (or cysteine) peptidase inhibitor, clade F, member 1): marker via orthology, IEA based on Serpinf1 (Rno)
- Arrb2 (arrestin, beta 2): marker via orthology, IEA based on ARRB2 (Hsa)
- Lbp (lipopolysaccharide binding protein): marker via orthology, IEA based on Lbp (Rno)
- Ldlr (low density lipoprotein receptor): marker via orthology, IEA based on LDLR (Hsa), Ldlr (Rno)
- Tgfb1 (transforming growth factor, beta 1): marker via orthology, IEA based on Tgfb1 (Rno)
- Nr1h3 (nuclear receptor subfamily 1, group H, member 3): marker via orthology, IEA based on Nr1h3 (Rno) | implicated via orthology, IEA based on Nr1h3 (Rno)
- Ubd (ubiquitin D): marker via orthology, IEA based on UBD (Hsa)
- Cd14 (CD14 antigen): marker via orthology, IEA based on Cd14 (Rno)
- Srebf1 (sterol regulatory element binding transcription factor 1): marker via orthology, IEA based on Srebf1 (Rno)
- Klf5 (Kruppel-like transcription factor 5): marker via orthology, IEA based on Klf5 (Rno)
- Hamp (hepcidin antimicrobial peptide): marker via orthology, IEA based on Hamp (Rno)
- Foxo1 (forkhead box O1): marker via orthology, IEA based on FOXO1 (Hsa)
- Adra2a (adrenergic receptor, alpha 2a): marker via orthology, IEA based on ADRA2A (Hsa)
- Aldh2 (aldehyde dehydrogenase 2, mitochondrial): implicated via orthology, IEA based on ALDH2 (Hsa); IEA based on Aldh2 (Rno)
- Ar (androgen receptor): marker via orthology, IEA based on Ar (Rno)
- Hmgcr (3-hydroxy-3-methylglutaryl-Coenzyme A reductase): marker via orthology, IEA based on Hmgcr (Rno)
- Ren2 (renin 2 tandem duplication of Ren1): marker via orthology, IEA based on Ren (Rno)
- Rela (Rela proto-oncogene, NFKB subunit): marker via orthology, IEA based on Rela (Rno)
- Pemt (phosphatidylethanolamine N-methyltransferase): marker via orthology, IEA based on Pemt (Rno)
- Ocln (occludin): marker via orthology, IEA based on Ocln (Rno)
- Srebf2 (sterol regulatory element binding factor 2): marker via orthology, IEA based on Srebf2 (Rno)
- Cd68 (CD68 antigen): marker via orthology, IEA based on Cd68 (Rno)
- Fkbp5 (FK506 binding protein 5): marker via orthology, IEA based on FKBP5 (Hsa)
- Crp (C-reactive protein, pentraxin-related): marker via orthology, IEA based on Crp (Rno)
- C3 (complement component 3): marker via orthology, IEA based on C3 (Rno)
- Ppargc1b (peroxisome proliferative activated receptor, gamma, coactivator 1 beta): marker via orthology, IEA based on Ppargc1b (Rno)
- Hamp2 (hepcidin antimicrobial peptide 2): marker via orthology, IEA based on Hamp (Rno)
- Cpt1a (carnitine palmitoyltransferase 1a, liver): marker via orthology, IEA based on Cpt1a (Rno)
- Tnf (tumor necrosis factor): marker via orthology, IEA based on Tnf (Rno) | implicated via orthology, IEA based on TNF (Hsa)
- Scarb1 (scavenger receptor class B, member 1): marker via orthology, IEA based on Scarb1 (Rno)
- Sod2 (superoxide dismutase 2, mitochondrial): marker via orthology, IEA based on Sod2 (Rno)
- Adipoq (adiponectin, C1Q and collagen domain containing): marker via orthology, IEA based on ADIPOQ (Hsa)
- Tjp1 (tight junction protein 1): marker via orthology, IEA based on Tjp1 (Rno)
- Bhmt (betaine-homocysteine methyltransferase): marker via orthology, IEA based on Bhmt (Rno)
- Ppargc1a (peroxisome proliferative activated receptor, gamma, coactivator 1 alpha): marker via orthology, IEA based on Ppargc1a (Rno)
- Serpine1 (serine (or cysteine) peptidase inhibitor, clade E, member 1): marker via orthology, IEA based on Serpine1 (Rno)
- Adipor2 (adiponectin receptor 2): marker via orthology, IEA based on Adipor2 (Rno)
- Ca3 (carbonic anhydrase 3): marker via orthology, IEA based on Ca3 (Rno)
- Ctsb (cathepsin B): marker via orthology, IEA based on Ctsb (Rno)

Disease: metabolic dysfunction and alcohol associated liver disease
A steatotic liver disease characterized by at least one of five specified cardiometabolic risk factors and elevated alcohol consumption. This disease is distinguished from MASLD by increased alcohol consumption and from ALD by the evidence of one or more of the specified cardiometabolic risk factors. The five cardiometabolic risk factors are: (1) higher than normal body mass index or waist circumference; (2) higher than normal serum glucose or glycated hemoglobin level, or type 2 diabetes; (3) higher than normal blood pressure or hypertensive treatment; (4) higher than normal plasma triglycerides or lipid lowering treatment; and (5) lower than normal plasma high-density lipoprotein cholesterol.
Identifier: DOID:0070508
Synonyms: Alcoholic Fatty Liver; alcoholic steatohepatitis; metabolic dysfunction and alcohol related liver disease; MetALD
Parent terms: is a alcohol-associated liver disease; is a steatotic liver disease
